# healthy

Organism: Homo sapiens
Source: Harmonizome dataset GeneRIF Biological Term Annotations
Set type: biological term
Association: gene-biological term associations from literature-supported statements describing functions of genes
Measurement: association by literature curation

Genes (1177):
ABCA1, ABCB1, ABCC1, ABCC2, ABCG2, ACAN, ACAP1, ACAT1, ACE, ACP1, ACSS2, ACTB, ADA, ADAM17, ADAMTS13, ADAR, ADD1, ADGRG7, ADIPOQ, ADIPOR1, ADM, ADORA2A, ADRA2A, ADRA2B, ADRB1,
ADRB2, ADRB3, AFF2, AFP, AGER, AGO1, AGO2, AGT, AGTR1, AHSG, AIMP1, AIRE, AKR1B10, AKT1, AKTIP, ALB, ALCAM, ALDH2, ALOX5, ALOX5AP, ALPL, AMBP, AMH, AMPD1, ANG,
ANGPT1, ANGPT2, ANGPTL4, ANGPTL6, ANKRD55, ANXA1, ANXA2, APBA2, APC, APEX1, APLN, APOA1, APOA2, APOA5, APOB, APOC1, APOC3, APOE, APOH, APOO, APP, APRT, AQP1, AQP2, AQP3,
AQP4, AQP5, AR, ARF6, ARG1, ARID3A, ARRB1, AS3MT, ASGR1, ASPNAT, ATP13A2, ATP1A2, ATP2B4, ATP5F1B, ATP6AP2, ATXN7, AURKA, AURKC, AVP, B2M, B3GNT5, B4GALT1, BACH2, BAK1, BAX,
BCL2, BCL2L12, BCL6, BDKRB1, BDKRB2, BDNF, BGLAP, BHLHA15, BIRC5, BMP4, BMP6, BMPR2, BOK, BRCA1, BRCA2, BRINP3, C1QA, C1QB, C1QC, C1QTNF1, C3, C4A, C4B, C9, C9orf72,
CA12, CA6, CACNA1C, CACNA2D3, CALCA, CAMK2A, CAMK2D, CAMP, CAPN10, CARD8, CASP3, CASR, CAT, CAV1, CBLB, CBS, CCK, CCL11, CCL17, CCL18, CCL19, CCL2, CCL20, CCL22, CCL24,
CCL26, CCL27, CCL3, CCL5, CCR2, CCR4, CCR5, CCR6, CCR7, CD14, CD160, CD163, CD180, CD1D, CD200, CD209, CD22, CD226, CD24, CD247, CD27, CD274, CD276, CD28, CD34,
CD36, CD38, CD3D, CD3E, CD3G, CD4, CD40, CD40LG, CD44, CD55, CD59, CD5L, CD63, CD80, CD86, CD8A, CDC25C, CDH1, CDH13, CDH2, CDH5, CDH9, CDK2AP1, CDKN2A, CDKN2B,
CEACAM5, CEACAM8, CEBPA, CEBPB, CEBPD, CERS1, CERT1, CETP, CFAP53, CFH, CFTR, CHGA, CHI3L1, CHIT1, CHRM2, CHRNA3, CHRNA4, CKAP2, CLCN7, CLDN5, CLEC4M, CLOCK, CLPP, CLU, CNR1,
CNR2, CNTNAP2, COL18A1, COL1A1, COL2A1, COL5A1, COMP, COMT, COTL1, CP, CPB2, CPS1, CR1, CR2, CRABP2, CREB1, CREBBP, CRH, CRHR1, CRHR2, CRP, CRYAB, CRYBB2, CSF2, CSF3,
CSNK1E, CSNK2B, CST3, CST6, CTAG2, CTF1, CTH, CTLA4, CTSB, CTSD, CX3CL1, CXCL10, CXCL11, CXCL12, CXCL13, CXCL8, CXCL9, CXCR1, CXCR2, CXCR3, CXCR4, CXCR5, CYBA, CYBB, CYLD,
CYP17A1, CYP19A1, CYP1A1, CYP1A2, CYP1B1, CYP21A2, CYP2B6, CYP2C18, CYP2C19, CYP2C8, CYP2C9, CYP2D6, CYP2E1, CYP2F1, CYP2R1, CYP3A4, CYP3A5, CYP7A1, CYSLTR1, DAOA, DAOA-AS1, DAPK1, DBH, DBI, DBP,
DCAF17, DCN, DDAH2, DDC, DEFA1, DEFA3, DEFB1, DEFB103B, DEFB4A, DES, DGCR8, DGKH, DICER1, DIO1, DIO2, DIRAS3, DISC1, DKK1, DLG5, DLK1, DMPK, DNASE1, DNMT3B, DPEP1, DPP4,
DPYD, DRD1, DRD2, DRD3, DRD4, DRD5, DROSHA, DSG1, DTNBP1, DUSP1, DUSP2, E2F1, EDN1, EDNRA, EFEMP1, EFEMP2, EGFR, EGLN1, EIF2S1, ELAVL1, ELN, ENO2, ENPP1, ENPP2, ENTPD1,
EPO, ERBB2, ERBB3, ERCC2, ERCC4, ERP29, ESD, ESM1, ESR1, ESR2, ETS1, EWSR1, EYA4, F10, F12, F13A1, F2, F2R, F2RL1, F3, F5, F7, F8, FABP3, FABP5,
FADS1, FADS2, FAS, FASLG, FASN, FCGR1A, FCGR2A, FCGR2B, FCGR3A, FCGR3B, FCRL3, FCRLA, FDPS, FEZ1, FGF2, FGF21, FGF23, FGFR1, FKBP4, FKBP5, FLG, FLT1, FLT3, FMR1, FNDC5,
FOLR1, FOXO1, FOXP3, FRK, FSHR, FTH1, FTO, FXN, G6PC2, G6PD, GAA, GABRA1, GABRB3, GABRG2, GAD2, GAS7, GAST, GATA2, GATA3, GATA6, GC, GCG, GCK, GCKR, GDF15,
GDNF, GFAP, GGT1, GH1, GHR, GHRH, GHRL, GIP, GJA3, GJA4, GJB2, GLB1, GLO1, GLRX, GLRX2, GNB3, GNRH1, GOLM1, GPC3, GPIHBP1, GPR180, GPT, GPX3, GRIA3, GRID1,
GRIN3B, GRM2, GRM3, GRM5, GSK3B, GSN, GSR, GSTA4, GSTM1, GSTM3, GSTO1, GSTO2, GSTP1, GSTT1, H19, H6PD, HABP2, HAMP, HAS1, HAS3, HAVCR2, HBA1, HBA2, HBB, HBG1,
HCRT, HEXA, HFE, HGF, HHEX, HIF1A, HINT1, HJV, HLA-A, HLA-B, HLA-C, HLA-DPB1, HLA-DQA1, HLA-DQB1, HLA-DRB1, HLA-DRB4, HLA-G, HMGA1, HMGB1, HMOX1, HNF4A, HNRNPA2B1, HNRNPK, HOTAIR, HOXA10,
HOXA11, HOXB7, HOXD11, HOXD12, HOXD13, HP, HPRT1, HPS4, HPX, HRAS, HRH1, HRNR, HSD11B1, HSD11B2, HSD17B1, HSP90B1, HSPA1A, HSPA1B, HSPA1L, HSPA4, HSPA5, HSPD1, HTR1A, HTR1B, HTR2A,
HTR2C, HTRA2, ICAM1, ID4, IDO1, IFI27, IFIH1, IFNA1, IFNG, IFNGR2, IGF1, IGF2, IGFBP1, IGFBP2, IGFBP3, IGFBP5, IGH, IGHE, IL10, IL11, IL12A, IL12B, IL12RB2, IL13, IL15,
IL15RA, IL16, IL17A, IL17C, IL17F, IL18, IL19, IL1A, IL1B, IL1R1, IL1R2, IL1RAPL2, IL1RN, IL2, IL22, IL22RA1, IL23A, IL27, IL2RA, IL32, IL33, IL33R, IL4, IL4R, IL5,
IL6, IL6R, IL6ST, IL7, IL7R, IL9, IMPDH2, INHBB, INS, INSL3, INSR, INTS6, IRF4, IRF5, IRS1, IRS4, ITCH, ITGA1, ITGA2, ITGAM, ITGB1, ITGB1BP2, ITGB2, ITLN1, ITPR3,
JAK1, JAK2, KBTBD3, KCNA3, KCNE1, KCNH2, KCNIP3, KCNJ10, KCNK9, KCNQ1, KDR, KEL, KIAA0319L, KIR2DL2, KIR2DS2, KIR3DL3, KISS1, KIT, KITLG, KL, KLF2, KLF6, KLK2, KLK3, KLK4,
KLRK1, KMO, KREMEN1, KREMEN2, KRT16, KRT19, KRT20, LACRT, LAMP2, LBP, LCN2, LCP1, LCT, LDHA, LDHB, LDHC, LDLR, LEP, LEPQTL1, LEPR, LGALS1, LGALS3, LGALS3BP, LGALS8, LGALS9,
LIF, LILRB4, LIPC, LIPE, LIPG, LMNA, LPA, LPL, LRP1, LRP5, LRP6, LRRK2, LTA, LTB4R, LTF, MALAT1, MAOA, MAOB, MAP4K3, MAPK14, MAPT, MARCKS, MASP2, MBL2, MBNL1,
MBP, MC1R, MC4R, MCAM, MCHR1, MDK, MDM2, MEF2C, MEFV, MERTK, MFN1, MFN2, MIA, MICA, MICB, MIF, MIR1-1, MIR107, MIR125A, MIR126, MIR129-2, MIR132, MIR133A1, MIR133A2, MIR133B,
MIR137, MIR146A, MIR150, MIR155, MIR15A, MIR16-1, MIR17, MIR186, MIR191, MIR192, MIR196A1, MIR196A2, MIR199A1, MIR199A2, MIR203A, MIR204, MIR208A, MIR21, MIR210, MIR26A1, MIR29A, MIR302A, MIR340, MIR342, MIR34A,
MIR34B, MIR378A, MIR451A, MIR484, MIR624, MIR9-2, MIR92A1, MITF, MKI67, MLANA, MLN, MMP1, MMP10, MMP12, MMP13, MMP2, MMP28, MMP3, MMP7, MMP9, MMUT, MOG, MPO, MS4A1, MSH6,
MSLN, MSMB, MSR1, MSTN, MT-ATP6, MT-ATP8, MT-CO2, MTARC1, MTARC2, MTHFR, MTOR, MTRR, MTTP, MUC1, MUC16, MUTYH, MX1, MYBL2, MYC, MYH8, MYOC, NACA, NAMPT, NAT2, NCAM1,
NCEH1, NCF1, NCOA3, NCR1, NCR3, NDRG1, NEFH, NEWENTRY, NFATC1, NFKB1, NFKBIA, NGF, NLRP3, NNMT, NOD1, NOD2, NOS1AP, NOS2, NOS3, NOTCH1, NOTCH3, NOX4, NPPA, NPPB, NPPC,
NPR1, NPR2, NPSR1, NPY, NR1H2, NR1H3, NR1H4, NR1I2, NR2F2, NR3C1, NR3C2, NRG1, NRG3, NRGN, NRP1, NRXN1, NTRK2, NTS, NTSR1, NTSR2, NUCB2, OAS1, ODC1, ODF4, OGG1,
OIP5, OLFM4, OLR1, OPA1, OPRL1, OPRM1, ORM1, ORM2, OSBP2, OSBPL7, OXT, OXTR, P2RX7, P2RY1, P2RY12, P4HA1, P4HA2, PACRG, PARP1, PAX8, PBX1, PCLO, PCSK9, PDCD1, PDE2A,
PDGFD, PDGFRB, PDLIM5, PDLIM7, PEPD, PER1, PER2, PER3, PF4, PGF, PGM1, PGR, PIBF1, PICALM, PIGA, PIK3CD, PINK1, PIP4K2A, PIWIL2, PLA2G2A, PLA2G7, PLAT, PLAU, PLAUR, PLCG2,
PMCH, PNOC, PNPLA2, PNPLA3, POF1B, POMC, PON1, PON2, PON3, POPDC1, POR, POSTN, PPARA, PPARD, PPARG, PPARGC1A, PPBP, PPIA, PPP1R1B, PPY, PRDX2, PRDX6, PRF1, PRKCA, PRKCD,
PRKCH, PRKCZ, PRKN, PRKRA, PRL, PRM2, PRNP, PROC, PROCR, PROK1, PROM1, PROS1, PRSS3, PRTN3, PSEN1, PSMB8, PTCH1, PTGDS, PTGER4, PTGS1, PTGS2, PTH, PTPA, PTPN22, PTPRC,
PTX3, PUF60, PYY, PYY3, RAC2, RARB, RARRES2, RBBP7, RBP4, REG1A, REG4, RELA, RELN, REN, RETN, RGS4, RHOA, RIGI, RNASE3, RNASE7, RNF128, RNF19A, RNU6-1, RORC, RPS6KA1,
RSF1, RXRA, RXRB, S100A7, S100A8, S100A9, S100B, SAA1, SAA2, SCARB1, SCD, SCN1A, SCN2A, SCN5A, SCN9A, SCNN1A, SCNN1D, SCUBE1, SDC1, SDC4, SELE, SELP, SELPLG, SEMA3A, SEMA3B,
SEPTIN4, SEPTIN9, SERPINA1, SERPINA12, SERPINA6, SERPINB1, SERPINB3, SERPINC1, SERPINE1, SERPINF1, SFRP2, SFTPB, SFTPD, SH2D2A, SH3GLB2, SHBG, SHC1, SHH, SIRT1, SIRT2, SLC11A1, SLC11A2, SLC15A1, SLC16A1, SLC18A2,
SLC1A2, SLC22A12, SLC22A2, SLC22A5, SLC25A13, SLC2A1, SLC30A8, SLC34A3, SLC38A1, SLC45A3, SLC6A2, SLC6A3, SLC6A4, SLC7A1, SLC7A2, SLCO1B1, SLIT2, SLPI, SMN2, SMPD1, SNAP25, SNCA, SOCS1, SOCS3, SOD1,
SOD2, SORL1, SORT1, SOST, SOX11, SPA17, SPDEF, SPHK1, SPINK1, SPN, SPON1, SPP1, SPRR3, SQSTM1, SRY, SST, STAT2, STAT3, STAT4, STC1, STOML2, STX1A, SULF2, SYK, SYN2,
SYNGR1, TAC1, TACR1, TACR3, TADA1, TAF7L, TAFAZZIN, TARBP1, TARBP2, TAX1BP1, TBC1D3, TBC1D3F, TBC1D4, TBX21, TCF4, TCF7L2, TEK, TERT, TET1, TET2, TEX101, TF, TFAP2A, TFAP2B, TFF3,
TFG, TFPI, TGFB1, TGFBI, TGFBR1, TGFBR2, TH, THBS1, THPO, THRA, TIA1, TIMD4, TIMP1, TIMP2, TIMP3, TIPE2, TIRAP, TJP1, TLR2, TLR3, TLR4, TLR5, TLR7, TLR8, TLR9,
TMEFF2, TMEM132D, TNF, TNFAIP3, TNFRSF11B, TNFRSF19, TNFRSF1A, TNFRSF1B, TNFRSF25, TNFRSF8, TNFSF10, TNFSF11, TNFSF12, TNFSF13, TNFSF13B, TNFSF14, TNNI3, TNNT2, TOMM40, TOR1A, TP53, TPH1, TPH2, TPMT, TPSAB1,
TRA, TRB, TRD, TREM1, TREM2, TRG, TRIB2, TRPC3, TRPC6, TRPS1, TRPV1, TRPV4, TSC22D3, TSLP, TTPA, TTR, TUBB1, TWIST1, TXN, TYK2, UBE4A, UCMA, UCP1, UCP2, UCP3,
UGT1A1, UGT2B17, ULBP2, UTS2, VCAM1, VCP, VDR, VEGFA, VIM, VIP, VKORC1, VNN1, VSIG4, VTCN1, VWF, WDR1, WFDC2, WWC1, XRCC1, XRCC3, XYLT1, YWHAB, YY1, ZAP70, ZFP36,
ZFP36L1, ZNF804A
